Disease: pontocerebellar hypoplasia type 3
Species: Xenopus tropicalis
Database: Alliance of Genome Resources disease annotations
Description: A pontocerebellar hypoplasia that is characterized by progressive microcephaly, hypotonia, dysmorphic features, profound intellectual disability and seizure, has material basis in autosomal recessive inheritance of mutation in the PCLO gene.
Identifier: DOID:0060272
Synonyms: cerebellar atrophy with progressive microcephaly; CLAM; PCH3; PCH with optic atrophy
Parent terms: is a pontocerebellar hypoplasia
Evidence codes: IEA electronic annotation

Associated genes (1):
- pclo (piccolo presynaptic cytomatrix protein): implicated via orthology, IEA based on PCLO (Hsa)
